GO term: receptor-mediated endocytosis
Species: Gallus gallus
Database: Gene Ontology annotations
Description: An endocytosis process in which cell surface receptors ensure specificity of transport. A specific receptor on the cell surface binds tightly to the extracellular macromolecule (the ligand) that it recognizes; the plasma-membrane region containing the receptor-ligand complex then undergoes endocytosis, forming a transport vesicle containing the receptor-ligand complex and excluding most other plasma-membrane proteins. Receptor-mediated endocytosis generally occurs via clathrin-coated pits and vesicles.
Identifier: GO:0006898
Synonyms: receptor mediated endocytosis
Parent terms: is a endocytosis; is a vesicle-mediated transport
Child terms with annotated genes: receptor-mediated endocytosis of virus by host cell (5); receptor internalization (30); clathrin-dependent endocytosis (29); receptor-mediated endocytosis involved in cholesterol transport (1); endocytic iron import into cell (1)
Aspect: biological process
Evidence codes: IBA biological aspect of ancestor; IEA electronic annotation; ISS sequence or structural similarity

Genes annotated directly (1):
- CTTN (cortactin): involved in, ISS

Genes annotated directly: involved in, IBA; IEA (7):
CD36, CLTC, CLTCL1, PLA2R1, SCARB2, LMBR1L, AMN

Genes annotated directly: involved in, IEA (16):
A0A8V0YDX3, DNM1, GAK, HIP1R, HMMR, LDLRAP1, LRP1, LRP2, LYVE1, MICALL1, PICALM, PLXNB2, SDC1, SORL1, STAB2, TFRC

Genes annotated directly: involved in, IBA (11):
- AP1B1 (adaptor related protein complex 1 beta 1 subunit)
- DAB2 (DAB adaptor protein 2)
- LDLRAD3 (low density lipoprotein receptor class A domain containing 3)
- LOC428421
- LOC771876
- LY75 (lymphocyte antigen 75)
- MRC2 (mannose receptor C-type 2)
- MRC3 (mannose receptor C-type 3)
- MRC4 (mannose receptor C-type 4)
- MRC5 (mannose receptor C-type 5)
- RALBP1 (ralA binding protein 1)

Further genes annotated to more specific terms (52):
- ARR3 (arrestin 3)
- AP2S1 (adaptor related protein complex 2 sigma 1 subunit)
- GAS7 (growth arrest specific 7)
- LOC107051449 (beta-arrestin-1)
- SNAP91 (synaptosome associated protein 91)
- INPP5F (inositol polyphosphate-5-phosphatase F)
- ITSN2 (intersectin 2)
- AP2B1 (adaptor related protein complex 2 beta 1 subunit)
- ITGB1 (integrin subunit beta 1)
- A0A8V0YRI6
- NEDD4 (NEDD4 E3 ubiquitin protein ligase)
- PIKFYVE (phosphoinositide kinase, FYVE-type zinc finger containing)
- AP2M1 (adaptor related protein complex 2 mu 1 subunit)
- ITSN1 (intersectin 1)
- MYO6 (myosin VI)
- CD81 (CD81 molecule)
- FNBP1L (formin binding protein 1 like)
- LMBRD1 (LMBR1 domain containing 1)
- NEDD4L (NEDD4 like E3 ubiquitin protein ligase)
- GRB2 (growth factor receptor bound protein 2)
- CLTB (clathrin light chain B)
- ACKR3 (atypical chemokine receptor 3)
- STON1 (stonin 1)
- STON2 (stonin 2)
- SGIP1 (SH3 domain GRB2 like endophilin interacting protein 1)
- SNX1 (sorting nexin 1)
- EPN2 (epsin 2)
- TPCN2 (two pore segment channel 2)
- ITCH (itchy E3 ubiquitin protein ligase)
- RALA (RAS like proto-oncogene A)
- DNAJC6 (DnaJ heat shock protein family (Hsp40) member C6)
- RBM44 (RNA binding motif protein 44)
- ARHGEF37 (Rho guanine nucleotide exchange factor 37)
- FCHSD2 (FCH and double SH3 domains 2)
- GRK2 (G protein-coupled receptor kinase 2)
- CAV2 (caveolin 2)
- RAMP3 (receptor activity modifying protein 3)
- CD9 (CD9 molecule)
- GPR107 (G protein-coupled receptor 107)
- CAV1 (caveolin 1)
- LOC101748987 (FCH domain only protein 1-like)
- HSPA8 (heat shock protein family A (Hsp70) member 8)
- AP2A2 (adaptor related protein complex 2 alpha 2 subunit)
- HGS (hepatocyte growth factor-regulated tyrosine kinase substrate)
- CANX (calnexin)
- SAG (S-antigen visual arrestin)
- RAB31 (RAB31, member RAS oncogene family)
- CLTA (clathrin light chain A)
- A0A8V0ZHG0
- AP3M1 (adaptor related protein complex 3 mu 1 subunit)
- EPS15 (epidermal growth factor receptor pathway substrate 15)
- PICALML (phosphatidylinositol binding clathrin assembly protein like)
